Organism: Homo sapiens
Source: Harmonizome dataset DISEASES Text-mining Gene-Disease Association Evidence Scores
Set type: disease
Association: gene-disease associations from automated text-mining of biomedical literature
Measurement: association by text-mining

Genes (46):
PSD, PLAT, F5, BLOC1S6, SLC17A8, PROS1, SERPINA10, MTHFR, FOXO4, TPT1, OR10K2, F8, GSAP, CRP, SLC50A1, PEX19, IKBKG, SLC17A6, EHF, ERG, FGB, WDR20, ROM1, F2, GZMM,
SLC17A7, HTN3, CD59, PITX1, SORD, PIGA, POU2F3, PLG, PNMA2, PRTN3, HIF1A, F3, SERPINE1, MPIG6B, SERPINC1, CD55, PDE5A, APOH, IGFBP1, MAP2, MPO

Gene set: retinal artery occlusion
